Organism: Homo sapiens
Source: Enrichr library Rummagene kinases
Set type: gene sets mined from supplementary tables of open-access papers
Resource: https://rummagene.com/

Genes (64):
ACVR1B ACVR2A AJUBA AKT1 AKT2 AKT3 ALK ALOX12B AMER1 APC AR ARAF ARFRP1 ARHGAP35 ARHGEF12 ARID1A ARID2 ARID5B ASXL1 ATM ATR ATRX AURKA AURKB AXIN1
AXIN2 AXL B2M B4GALT3 BAP1 BARD1 BCL2 BCL2L1 BCL2L2 BCL6 BCOR BCORL1 BLM BMPR1A BRAF BRCA1 BRCA2 BRD4 BRIP1 BTG1 BTG2 BTK BTLA CALR CARD11
CASP8 CBFB CBL CCND1 CCND2 CCND3 CCNE1 CD160 CD22 CD244 CD274 CD276 CD28 EMSY

Gene list: PMC8044356-Table 1.docx-0-ABL1 ABL1
Study: PMC8044356
